CLOFARABINE
Homo sapiens, Harmonizome dataset DGIdb Drug Targets 2026

Link: https://dgidb.org/results?searchType=drug&searchTerms=CLOFARABINE
Set type: drug
Association: protein-drug associations by data aggregation and curation
Measurement: association by data aggregation

Genes (17):
- POLA1 (DNA polymerase alpha 1, catalytic subunit)
- APBB1 (amyloid beta precursor protein binding family B member 1)
- RRM1 (ribonucleotide reductase catalytic subunit M1)
- POLD3 (DNA polymerase delta 3, accessory subunit)
- POLD2 (DNA polymerase delta 2, accessory subunit)
- POLE2 (DNA polymerase epsilon 2, accessory subunit)
- POLE3 (DNA polymerase epsilon 3, accessory subunit)
- POLD4 (DNA polymerase delta 4, accessory subunit)
- PRIM2 (DNA primase subunit 2)
- POLE (DNA polymerase epsilon, catalytic subunit)
- PRIM1 (DNA primase subunit 1)
- POLA2 (DNA polymerase alpha 2, accessory subunit)
- RRM2 (ribonucleotide reductase regulatory subunit M2)
- POLD1 (DNA polymerase delta 1, catalytic subunit)
- RRM2B (ribonucleotide reductase regulatory TP53 inducible subunit M2B)
- FLT3 (fms related receptor tyrosine kinase 3)
- AR (androgen receptor)
